Roberts syndrome
Mus musculus, Alliance of Genome Resources disease annotations

A syndrome characterized by tetraphocomelia, craniofacial anomalies, growth retardation, intellectual disability, and cardiac and renal abnormalities that has material basis in homozygous or compound heterozygous mutation in the ESCO2 gene on chromosome 8p21.1.

Identifier: DOID:5325
Synonyms: Appelt-Gerken-Lenz syndrome; hypomelia hypotrichosis facial hemangioma syndrome; long bone deficiencies associated with cleft lip-palate; pseudothalidomide syndrome; RBS; Roberts-SC phocomelia syndrome
Parent terms: is a autosomal recessive disease; is a syndrome; is a Ectromelia; is a Hypertelorism; is a Craniofacial Abnormalities
Evidence codes: IEA electronic annotation

Associated genes (6):
- Sec23a (SEC23 homolog A, COPII coat complex component): implicated via orthology, IEA based on SEC23 (Sce)
- Esco1 (establishment of sister chromatid cohesion N-acetyltransferase 1): implicated via orthology, IEA based on ECO1 (Sce)
- Sec23b (SEC23 homolog B, COPII coat complex component): implicated via orthology, IEA based on SEC23 (Sce)
- Rad21 (RAD21 cohesin complex component): implicated via orthology, IEA based on MCD1 (Sce)
- Esco2 (establishment of sister chromatid cohesion N-acetyltransferase 2): implicated via orthology, IEA based on ECO1 (Sce), ESCO2 (Hsa), esco2 (Dre)
- Rad21l (RAD21-like (S. pombe)): implicated via orthology, IEA based on MCD1 (Sce)
